# centriole assembly

Organism: Gallus gallus
Source: Gene Ontology annotations
Aspect: biological process
Evidence codes: IEA electronic annotation; ISS sequence or structural similarity

A cellular process that results in the assembly of one or more centrioles.

Genes annotated directly (4):
- CCDC61 (coiled-coil domain containing 61): involved in, ISS
- CEP85 (centrosomal protein 85): involved in, IEA
- NUP62CL (nucleoporin 62 C-terminal like): involved in, IEA
- RBM14 (RNA binding motif protein 14): involved in, IEA

Further genes annotated to more specific terms (21):
- C2CD3 (C2 domain containing 3 centriole elongation regulator)
- CCDC57 (coiled-coil domain containing 57)
- CCP110 (centriolar coiled-coil protein 110)
- CDC20B (cell division cycle 20B)
- CDK2 (cyclin dependent kinase 2)
- CDK5RAP2 (CDK5 regulatory subunit associated protein 2)
- CENPJ (centromere protein J)
- CEP135 (centrosomal protein 135)
- CEP152 (centrosomal protein 152)
- CEP44 (centrosomal protein 44)
- CEP63 (centrosomal protein 63)
- CETN2 (centrin 2)
- CETN4 (centrin 4)
- DEUP1 (deuterosome assembly protein 1)
- KIAA0753 (KIAA0753)
- PLK4 (polo like kinase 4)
- POC1B (POC1 centriolar protein B)
- RTTN (rotatin)
- SASS6 (SAS-6 centriolar assembly protein)
- TCP10 (t-complex 10)
- WDR90 (WD repeat domain 90)

Identifier: GO:0098534
Parent terms: is a microtubule organizing center organization; is a membraneless organelle assembly
Child terms with annotated genes: centriole replication (21); de novo centriole assembly (5)
